# TG(20:2n6/14:1(9Z)/22:5(7Z,10Z,13Z,16Z,19Z))

Organism: Homo sapiens
Source: Harmonizome dataset HMDB Metabolites of Enzymes
Set type: metabolite
Association: protein-metabolite associations by manual literature curation
Measurement: association by literature curation

Genes (34):
P4HB CPT1B APOE CPT2 PNLIP MGLL CPT1A APOB CEL LIPG APOA1 PLB1 PNPLA3 LIPE MOGAT2 APOC3 APOA4 DGAT1 CES1 MOGAT1 PNLIPRP2 MOGAT3 LIPC SLC27A1 LPL
LIPA CD36 APOA5 LIPF PNLIPRP1 CETP PNPLA4 MTTP DGAT2

Link: http://www.hmdb.ca/metabolites/HMDB53365
